Organism: Homo sapiens
Source: ChEA3 tissue library, lymphatic
Content: genes co-expressed with the factor in samples of this tissue

Co-expressed genes (300):
REXO1L6P, VN1R69P, YPEL5P3, RP11-272P10.3, AKIRIN1P1, FAM166AP2, CUL4AP1, RP11-447H19.2, C2orf69P3, RP11-321E2.9, UNCX, LUZP4, RP11-321E2.7, RP11-551G24.3, SOD2P1, CTC-575C13.4, DYNLL1P1, NEUROD4, GRXCR1, SAGE2P, UBE2V1P11, AL357140.1, AC136352.2, AC004022.8, MTND5P8,
RP11-321E2.8, AL356806.3, RP3-481A17.1, MTND1P35, CRIPTOP2, OR4C13, SALL3, ZNF859P, RP11-311D14.1, SOX1, CCER2, C18orf63, HMGB1P46, AC092568.1, OR4D9, AK4P6, ADAM24P, XPOTP1, OSBPL9P2, RP11-713C19.2, AC104131.1, MTCO1P21, RP11-568G20.2, SGO1P1, KCTD9P3,
RP5-837M10.1, RP1-136J15.5, RP1-203P18.1, OR7C1, PAICSP4, RP11-552O4.2, RPL18AP15, AP000361.2, SHC1P1, POU4F2, VTI1BP4, CBLL2, USH2A, GAPDHP24, RP11-25J3.2, CICP9, CEACAMP11, KCNJ18, RP11-249L21.4, KCND2, RP11-560B16.5, IRX2, AC009948.7, EZH2P1, FAM90A17,
PTTG3P, RPS3AP39, CDK5R2, CLK2P1, RAC1P4, SEZ6L, BARHL1, SHISAL2B, ZNF479, RAX, RP11-65E22.2, ZNF536, RP11-234A1.1, RP11-656G20.1, POU1F1, TFAP2B, SLC31A1P1, RP11-666O2.4, RP6-159A1.2, SNRPD2P1, SKA2P1, MTND3P22, BCRP7, CELF3, KRT18P20,
SPMAP2, PSAPL1, KCNMB3P1, ACTL6B, HNRNPH1P3, RP4-792G4.3, DNAJB3P, CTC-441N14.4, THAP12P1, ELOA3BP, AC016734.2, BRAFP1, ZMAT4, DUX4L32, RP11-697H10.1, RP11-20I20.1, SLITRK1, RBFOX1, RP11-301G23.1, MTCO3P43, LRTM2, SPATA46, SINHCAFP2, RP11-211A18.2, TMEM25,
YWHAEP5, PCDH8, NACA2, ESRRG, RP13-638C3.6, RP4-614C10.1, PRDX1P1, CHCHD2P6, ASIC4, MSI1, POLR3DP1, FDPSP2, RP13-492C18.2, TCP10L3, AC005477.1, ADAM11, RP1-4G17.5, RP11-160C18.2, HEPACAM2, PKIB, ISL1, TPI1P1, PCDHB18P, PANX3, RPS3AP34,
EIF4BP2, SSX9P, HNRNPCP6, TTLL8, CEACAMP10, USH1G, ZIM2, ELAVL3, RP1-99E18.2, CD164L2, INSM1, HMGB1P11, KLHL10, CHST9, PCNPP5, RP1-179P9.3, BCO1, SLC13A1, SYT8, BEST2, SEMA3E, PSG6, RP11-475E11.9, SLC47A2, AQP10,
PBOV1, KRT36, CNPY1, YWHAZP4, CYCSP48, RP11-101E3.5, SLC8A2, CYP2D8P, PCLO, LDHAL6FP, AHCYP4, FCN2, RP11-240E2.2, RCOR2, TMEM253, LMOD2, RPL7P11, SPHAR, TAC3, IGFBPL1, RPS2P48, CRHR2, RP11-404F10.6, PHB1P5, RP11-529F4.1,
MTATP6P26, AC021106.1, YBX1P1, NANOGP1, ATRNL1, MC2R, DPY19L2P1, RP11-79L9.2, DBF4P1, ZNF676, CFAP61, HMGN2P3, ELAVL4, FEM1A, NPM1P35, DPP10, NRXN1, POU5F1P4, MSH4, NOTUM, ATP2B3, GRM8, PTPRQ, ATF4P3, STK32A,
YWHAZP2, RGS8, NHLH1, SPDYE7P, KCNQ2, CNTNAP5, ALLC, CHEK2P2, RP11-886H22.1, SHC3, SERINC4, C12orf56, RRM2P3, AC104057.1, CCDC187, RP11-488L18.1, RP11-369K16.1, DPPA4, DLX4, ZPR1P1, PSG9, KLF2P4, TMEM215, KCNH6, REPS1,
SPATA2P1, SRRM3, TTL, AC234582.1, RPH3A, MYO15A, ACRV1, RP11-360O19.5, ACAN, PDIA2, ADGRA1, HNRNPA1P15, PSG1, HTR1F, POU3F2, CCNL1, TUBB8, AC145141.1, KCNH7, PCDHB12, NUFIP1P1, SMIM18, SSXP10, VWC2, TMEM240,
CAVIN4, UNC79, AC000095.9, RP11-522B15.6, DACH1, ASB11, RP11-110J1.2, RP11-20I23.1, SPTBN4, TUBAP2, MYT1L, CPNE6, TRIM45, HINT3, COL22A1, TEKT2, PCSK2, KCNB2, H4C12, ADCYAP1, CLEC18C, MCOLN3, CELSR2, AQP4, MTCO1P22

Transcription factor: ATOH1 (atonal bHLH transcription factor 1)
